Transcription factor: ZNF554 (zinc finger protein 554)
Species: Homo sapiens
Database: ChEA3 tissue library, lung
Content: genes co-expressed with the factor in samples of this tissue

Co-expressed genes (300):
KRTAP9-6, USHBP1, LCTL, DNAJC5G, DSTYK, PABIR3, AIPL1, DIP2A, ZBTB8A, ZNF660, VPS33B, GCNA, INKA2, DENND5B, RP11-753C18.8, RP11-176H8.3, RP11-488C13.1, HTR7P1, ZNF611, MRPL49P1, H2AZP3, GOLGA6L22, MAK, RPS3AP40, CTB-1048E9.7,
RP11-713H12.1, IL40, RP11-483G21.3, AC010886.2, RP11-7G12.1, GNL2, RTP1, KDM2B, FTLP10, AC016691.2, CCDC38, AC009961.2, KARS1P3, RP11-6J24.3, CHCHD5, UPF3AP3, PRSS27, ATP1A2, HDAC6, LRRC57, SLC4A5, ZNF583, RP13-104F24.3, RPS23P6, DDX51,
RP11-555K12.1, CMBL, FTLP3, RABL2B, RP11-345K20.2, VMAC, GPRASP3, C8orf74, ASB11, TRIM63, KCNJ11, RPL29P25, CH507-9B2.9, AMD1P4, RTN3P1, RP11-77H9.1, TERF1P5, ZNF763, CACNB3, SPATA31A7, AC092933.4, INSYN1, GYG2, BST1, AGBL4,
GRIK1, AC025335.1, KLHL35, HCAR1, CA6, ELOCP33, ARID3B, ANOS2P, KCTD18, RPAIN, ART3, RP11-454F8.2, SHISAL2A, AACS, RNASEK-C17orf49, ZNF283, ADGRG4, CEP250, YPEL1, PRR13P5, WDR17, C2orf15, SLC6A16, DRAXIN, ZNF431,
CBX4, TEX13C, RAB42, RPL26P37, ZNF721, PNPLA1, SAC3D1, ZNF347, CDK19, CCDC62, RP11-7D5.2, TMEM44, GNPTG, HAVCR2, WFDC8, OSGEP, CTXND1, MED15P9, HMGB1P39, MTF1, ZNF148, FRMPD1, SLC13A1, PXYLP1, GINS4,
ZNG1F, RPL23AP21, RP11-162A23.5, GAL3ST1, CEP19, OAZ2, PNPT1, FCRL1, RDH13, KHDC1, MISO1, GRAMD4P3, AC005752.10, ZCCHC9, ZNF99, MYO18A, AIM2, BCL2L14, SLC25A4, THNSL1, CTD-2063L20.1, SEPTIN12, CHRNA7, RPS6KA3, RPL7P41,
IGHVII-20-3, TINCR, P2RX6, CCDC158, IAPP, AC009967.3, ZNF585B, ASPSCR1, B3GNT4, NT5DC3, ZNF724, MTND1P23, NCKAP5, MSS51, AC016712.1, SLC35A3, DNAJC7, MRPS33, RP11-32B5.1, SPESP1, AL354828.1, KCNG4, AQP6, MPV17L, PDILT,
WHAMM, RHOBTB3, RP11-796G6.1, ZNF844, RP11-566K19.12, RP11-270M14.1, MYH3, PANO1, CARF, ZNF962P, MTCO1P11, TSPAN5, STX7, ZNF70, CREG2, SLC35G5, MINDY2, CASP9, SMIM11B, RP11-820K3.3, RPL21P106, FLCN, AC007969.5, ZNF8, LY6G5B,
IMP4, ZNF717, PAAF1, AC016582.2, ZNF610, EXPH5, PRDM5, HSPD1P6, BCLAF3, PACSIN3, ACP7, RP11-1348G14.1, TNFRSF13B, HSP90AB7P, ACBD7, MSH5, XKR5, ZNF764, PEX10, NPIPA2, AUNIP, CLCN3P1, NPAT, TPT1P6, MTATP6P27,
MRPS17P1, FEM1A, NIPAL1, RPL24P2, MTCO1P22, GGT5, P3H4, CYP1A2, RAB40B, SRGAP1, FN3K, CMB9-22P13.1, HMGB1P8, RP11-548H18.2, AC022210.2, DNAAF6, MCCC2, NPHP3, UEVLD, CLN3, CATSPERG, TIAM2, BLOC1S3, ZNF674, RP11-231P20.2,
EBPL, SPATA21, SCAI, AC110926.4, RP11-451M19.2, PDE4C, SVOP, LYRM4, RP11-390M11.1, EXOC5, TOMM7, GSDMA, UNGP1, TUBG2, ZIK1P1, ZNF630, ARL16, NOTO, GAP43, DPH1, C12orf43, OR7E13P, FBXL8, C6orf163, CRX,
DNAJC18, SPRYD4, ZNF257, LRRC77P, NARF, ALG9, ACACB, SLC25A16, IFNLR1, GALR1, RPL37P6, KIF6, LIX1, EEF1A1P31, TM2D1, LONP2, RP11-401L13.4, FRG2, CAPRIN2, DNAJC5B, RPP30, RP1-228H13.1, RPL21P126, MSRB2, SLC52A1
